Transcription factor: RFX3 (regulatory factor X3)
Species: Homo sapiens
Database: ChEA3 tissue library, endocrine glands
Content: genes co-expressed with the factor in samples of this tissue

Co-expressed genes (300):
RSPRY1 AL356053.1 ZNF81 BPTF RAB11FIP1P1 HELZ VN1R110P N4BP2L2 USP47 ARID4A ERCC6L2 DYNAP NIP7P3 KNOP1P2 TNKS CCDC186 DNAJB14 ATE1 BTAF1 SETD5 N4BP2 KDM4C VPS13B OGA THOC2
RP11-274B21.1 TAS2R30 MED13L DDX59 BRWD3 RABGAP1 CAPN7 DUSP8P5 EPC1 ATG4C PUM2 RP11-213G2.3 EEA1 ZNF638 TCEA1P4 AP3B1 JMJD1C GS1-124K5.2 CTD-2262B20.1 SECISBP2 TASP1 RLIMP1 BDP1P GPATCH8 CMTR2
NANOGP5 KDM5A TRIP11 SERPIND1 MAPK9 LCLAT1 NCAPGP1 KLRC2 WASHC4 KMT2E ERBIN CREBBP SETP10 CEPT1 RP11-333E13.2 SF3B1 RP4-682C21.2 RPL23AP21 HECTD4 INVS BCLAF1 SHPRH MTND5P2 TET2 GUCA1B
RPS3AP44 AC005477.1 RAB3GAP2 TMEM232 HOMER1 TAS2R31 PTPN2P1 CLEC4A BNIP3P26 PIAS1 RELCH PSMD10P1 WDR19 FAM217A AC093162.5 VPS41 SETDB1 ZMYM2 UBR3 DYRK1A FBXL2 ZNF407 AGGF1P1 AC008074.1 SON
PCM1 ITSN2 AC073610.5 FOXD4L4 STK3 VPS8 DNAAF9 SLC25A2 PIK3CA ELF1 RMP64 TENT2 RBM12B PPP1R26P4 ANKRD42 CLHC1 RP11-6J24.3 YPEL4 KDM6A DNAJC13 ARID2 USP34 HNRNPLL REST RP11-16E23.4
CEP162 ATF7IP PPP2R5E MPDZ RP11-756P10.3 PA2G4P4 RP11-3J10.7 PARD3 DOP1A ZNF507 FER NOP56P3 CICP17 KRT8P15 KRT18P62 PKD2L1 RPL21P5 ZNF783 MDN1 RC3H2 ZNF124 STAG3 PISD MTATP6P15 BIRC6
RP11-375N15.1 RP11-632K20.7 ASH1L TPM3P1 RBM33 KRR1P1 SHOC2 AFTPH TOGARAM1 LCOR RP11-342L8.2 RP11-143H17.1 RP11-809H16.3 BRD10 ZBTB44 TUT4 ANKRD26 B3GALT2 PPP6R3 AC007256.5 KRT18P63 RP11-261C10.8 HNRNPRP1 RP11-207F8.1 RP11-432B6.3
FOXO1 H1-7 MTCO3P15 CTB-158E9.2 RP11-410L14.1 COL25A1 TNKS2 SMG1P4 CBR4 OR2AT4 AC012513.4 KRT18P18 RP11-432M8.5 OR2Z1 RABGAP1L NCOR1 BAZ2B CH17-64J14.4 CEP350 AP000949.1 RP11-1360M22.2 USP25 RP11-566K19.9 TLK2 MMP26
HLA-DPB2 KRTAP12-1 RP11-1081L13.5 MTR ATXN7 PRAMEF34P RP11-1180F24.1 WDFY3 AGGF1P10 CACUL1 SYCP1 RP11-551G24.3 RP11-1110J8.1 AC012354.8 OOSP2 RPL7P49 RP11-792A8.3 GOLGA6L6 OR1F12P RALGAPA2 TSC1 NET1 ABI2 CYCSP34 TIGD7
CTC-479C5.6 RBM39 CT45A11P PCF11 ARID4B APH1B PHF20L1 SMARCA5 VCY VCY1B KMT2C CCNC GARIN3P1 RP3-389A20.5 NPHP3 IGF2R PTCD3 HERC1 TP53INP1 Z95704.3 KCNK4 RP11-578F21.4 CTC-559E9.6 SNX13 PPP4R1L
DNM1P47 RP11-588D3.1 NEMP2 RP11-321E2.2 ARHGEF7 RP11-110J1.2 CHRNB3 OR51B6 ANXA2R PRG2 PTPDC1 SCAF8 ZNF772 MON2 NOS2P1 SUN5 CH17-264B6.4 ZNF589 RP11-332L8.1 NIPBL USP33 DMXL1 HIPK3 SLC9B1P1 ZNF480
PHIP CAMSAP2 RPL7AP60 NFRKB HACL1 ODF2L SEMA4D RP11-113D6.3 CHD6 TUT7 MRPL45 RP11-626K17.5 CPLANE1 MED13 NPM1P8 RP4-641G12.3 XRN1 BCAS2P2 SDAD1P1 SLC9B1P2 TNRC6C USP9X FASTKD2 LILRP2 KAT6B
